Organism: Homo sapiens
Source: Harmonizome dataset NURSA Protein Complexes
Set type: protein complex
Association: protein-protein complex associations by identification of protein in complex recovered using IP-MS
Measurement: protein complex by immuno-precipitation followed by mass spectrometry

Genes (128):
PCBP1, FLNA, HSP90AB1, DHX15, NHERF1, ZNF318, RPS3, CCAR2, EEF1D, NAT10, DSP, HSPB1, PRIM2, UTP15, TARDBP, HSPA5, MLLT3, NAV2, MTREX, LARP7, MKI67, COG2, TUBB, HSPA1B, RPS4Y1,
DOT1L, UBA52, LYZ, YBX1, CDC5L, GNAL, SYNE1, DDX21, EXOSC9, MAB21L1, TUBA1C, SMARCA5, POLD1, ARMC7, ROCK2, ACTG2, PGAM5, NUCLEOLIN, MEPCE, ELL, RPLP0, WDR43, EAF1, RPS4X, ABCC6,
EEF1A1, CCDC171, RRBP1, DCD, DDX17, MMS19, GFAP, TUBB4B, TCOF1, NOLC1, RBM39, TUBA3E, RFC2, WTAP, TOP2B, RFC4, PRPF40A, MAD1L1, ZC3H13, POLR1A, NUMA1, RBBP7, RAD18, ACTG1, DDX59,
CIAO1, THSD1, TRMT1, RUVBL2, DDX3Y, HSPA4, HNRNPK, H1-6, WRNIP1, LMNA, HSPA8, CDK9, ELL2, HNRNPU, MYH9, GTF2I, HEXIM1, TOP2A, ZFR, RPS2, PPFIBP1, PCBP2, HSPD1, RAB3IL1, TUBB6,
RBM25, NOL11, MMP25, WAC, TUBB2A, RPL7A, RPL13, CCNT1, HNRNPR, POLR2E, U2AF1, UBQLN4, AFF1, MLLT1, FIP1L1, EXOSC2, RPS8, HSPA6, RFC5, FMNL2, CCNT2, HSPA2, AFF4, DDX5, EXOSC6,
JMJD1C, C4B, KMT5A

Set: BL8731 (MLLT1)
